Organism: Caenorhabditis elegans
Source: Gene Ontology annotations
Aspect: biological process
Evidence codes: IBA biological aspect of ancestor; IEA electronic annotation; ISS sequence or structural similarity

Genes annotated directly (3):
- brf-1 (B-related factor 1): involved in, IBA
- tbp-1 (TATA-box-binding protein): involved in, ISS
- rpac-19 (putative DNA-directed RNA polymerases I and III subunit RPAC2): involved in, IBA

Genes annotated directly: involved in, IEA (4):
- W09C3.4
- Y47G6A.9
- tftc-3 (TPR_REGION domain-containing protein)
- F26E4.4

Further genes annotated to more specific terms (24):
- let-611
- M106.7
- rpac-40 (DNA-directed RNA polymerases I and III subunit RPAC1)
- rpb-10 (DNA-directed RNA polymerases I, II, and III subunit RPABC5)
- rpb-12 (DNA-directed RNA polymerases I, II, and III subunit RPABC4)
- rpb-5 (DNA-directed RNA polymerases I, II, and III subunit RPABC1)
- rpb-6 (putative DNA-directed RNA polymerases I, II, and III subunit RPABC2)
- rpb-8 (putative DNA-directed RNA polymerases I, II, and III subunit RPABC3)
- rpc-1
- rpc-11
- rpc-2
- rpc-25
- snpc-1.1 (snRNA-activating protein complex subunit 1)
- snpc-1.2 (SNAPc (Small Nuclear RNA Activating Complex) homolog)
- snpc-1.3 (SNAPc (Small Nuclear RNA Activating Complex) homolog)
- snpc-1.4 (snRNA-activating protein complex subunit 1)
- snpc-3.1 (snRNA-activating protein complex subunit 3)
- snpc-3.2 (snRNA-activating protein complex subunit 3)
- snpc-3.4 (snRNA-activating protein complex subunit 3)
- snpc-4 (snRNA-activating protein complex subunit 4 homolog)
- tftc-1 (GTF3C1 extended winged-helix domain-containing protein)
- tftc-5
- vep-1 (Myb-like domain-containing protein)
- W06E11.1 (RNB domain-containing protein)

GO term: transcription by RNA polymerase III
The synthesis of RNA from a DNA template by RNA polymerase III, originating at an RNAP III promoter.
Identifier: GO:0006383
Synonyms: transcription from Pol III promoter; transcription from RNA polymerase III promoter
Parent terms: is a DNA-templated transcription
Child terms with annotated genes: transcription initiation at RNA polymerase III promoter (21); termination of RNA polymerase III transcription (17); 5S class rRNA transcription by RNA polymerase III (2); snRNA transcription by RNA polymerase III (9); tRNA transcription by RNA polymerase III (5)
